# hsa-miR-1245

Organism: Homo sapiens
Source: Harmonizome dataset TargetScan Predicted Nonconserved microRNA Targets
Set type: microRNA
Association: target gene-microRNA associations predicted using nonconserved miRNA seed sequences
Measurement: association by computational motif search

microRNA 1245a. microRNAs (miRNAs) are short (20-24 nt) non-coding RNAs that are involved in post-transcriptional regulation of gene expression in multicellular organisms by affecting both the stability and translation of mRNAs. miRNAs are transcribed by RNA polymerase II as part of capped and polyadenylated primary transcripts (pri-miRNAs) that can be either protein-coding or non-coding. The primary transcript is cleaved by the Drosha ribonuclease III enzyme to produce an approximately 70-nt stem-loop precursor miRNA (pre-miRNA), which is further cleaved by the cytoplasmic Dicer ribonuclease to generate the mature miRNA and antisense miRNA star (miRNA*) products. The mature miRNA is incorporated into a RNA-induced silencing complex (RISC), which recognizes target mRNAs through imperfect base pairing with the miRNA and most commonly results in translational inhibition or destabilization of the target mRNA. The RefSeq represents the predicted microRNA stem-loop. [provided by RefSeq, Sep 2009] (NCBI Entrez Gene Database, 100302219)

Genes (327):
MEGF6, CD36, ACADL, MARVELD3, MYLK3, SMCO3, RAB29, ZNF420, RAB3IP, RPL34, TMEM171, KLRF1, SDHAF3, GRIPAP1, OCRL, AJAP1, VMA12, C17orf67, OPRK1, MCTP2, MBL2, CA3, PURG, SHROOM3, PGAP1,
KRTAP19-8, CRACD, MITD1, PIGG, BRMS1L, ATCAY, SGTB, CHRM5, KRTAP5-10, TMPPE, PPP1R26, DLEC1, KRTAP5-11, COX20, TNFSF15, RLIG1, HS6ST2, BCCIP, ITSN1, CEBPG, SGO2, EFEMP1, CALD1, GATC, ZMAT4,
CLRN1, MYB, NIPSNAP3B, ANKRD26, WDR41, NR2C1, RBMX, TPM3, ITGA9, SLMAP, KRTAP5-2, RBM46, ZKSCAN7, SRSF8, RC3H1, PRR20C, PRR20E, PRR20D, PRR20B, SYT15, UGP2, ZNF22, PRPS2, NECTIN4, COMMD3-BMI1,
PRR20A, FGF20, PCDHB12, ARHGAP18, FLNB, BMI1, DENND1B, FIBIN, FAM13C, HMGB3, SLC4A5, CCDC117, DDX21, SOD1, LAMC2, SHPRH, MAOA, ERP27, TRIM34, AK7, TRIM13, KRTAP9-9, SPACA1, SEPTIN6, SLC2A5,
NUDT21, FYRD1, TRIM35, CREBRF, ESYT3, CYP8B1, GPC4, CAV1, SLC17A2, EIF4E2, OXSR1, NAP1L2, BAG4, ACER3, TRIM6-TRIM34, VCL, SRD5A1, ASB5, IDE, ODF2, DNAL1, DPP9-AS1, PGCKA1, C5orf24, ZNF440,
NAP1L3, CADM1, TRIM22, CNR1, ZNF318, PDCD7, ZNF10, FNIP1, PSME4, HBS1L, KIF24, COA5, TMEM243, PGBD2, OSBPL3, CISD1, CYB5R4, ODF2L, PITPNB, ZBTB1, HLA-DRA, CCR1, GEMIN5, TBC1D1, SPARC,
MTMR2, CD86, GPX6, SLC2A2, OPALIN, ANP32E, MTUS2, ZHX1-C8orf76, NDUFS1, RBM4, SRD5A3, RBM14-RBM4, DTYMK, CCDC144NL, DSC3, CPAMD8, SEPTIN11, LRRTM4, MOBP, RAVER2, IL20RA, TRIM14, ZFTRAF1, ATG4A, KCNA1,
LSM5, MALL, ARID3A, AQR, CCPG1, IGFL4, SKA1, SLC9A2, COL23A1, CLTRN, PHF11, EML6, RPL27A, RFC3, COX10, SLC38A4, PHLDB2, NEURL2, DIDO1, MSANTD4, GRM1, CERKL, SLC24A3, TRIP6, LGALSL,
NAIF1, FAHD1, CAMK2D, KCTD14, HNRNPH2, SGMS1, SPMIP4, SARAF, MSL2, APOF, OMD, SYNCRIP, IFT38, CDC20B, HMGCLL1, AFG3L2, ITPR2, CNTNAP3B, TMEM218, GRPEL2, EPPIN, HOATZ, VCP, PCARE, ZNF569,
SUCNR1, GDAP2, SLC13A3, WDR31, C1QTNF5, NLGN1, ZNF322P1, GREB1, ZNF322, SNX16, TRNAU1AP, LINC03042, HPCAL4, NOD1, GOLGA2, JAK1, CLEC2D, MTMR10, CD53, ANO3, ARL14, FCHSD2, RHOT1, PRSS35, MFRP,
ZNF436, TOR3A, MTFP1, TBC1D30, ZNF577, ZZZ3, QKI, ZBTB46, MRPS16, DCDC2, NSRP1, VHLL, NCAPG, TGM3, RNF122, HNRNPH1, TOP2A, HTATIP2, LIPH, ATM, MARS2, HNMT, AP3S1, MAPK4, ARL4C,
PDK1, PRDM16, RNF170, TPD52L2, ISX, HNF1B, TRIM8, RPS29, GATA3, APCDD1L, CEP128, DSP, SUCO, SRP9, SEC23IP, ATP5PB, KCNJ6, SLC30A8, SPATS2, RGPD1, MCM9, HMGCR, CSMD3, SEC14L5, TOM1L1,
GLO1, SEMA4F, UGT2A2, ZNF746, QPRT, FAXDC2, CAPN13, NAMPT, PKNOX1, DIPK1A, ZNF507, GIPR, GIT2, RCN1, GID4, C9orf152, UGT2A1, FAM117B, TYW1B, APOL4, SCAMP1, TMEM59, DTWD2, KCNJ8, NOX4,
TIGD6, LRRC19

Link: http://www.targetscan.org/cgi-bin/targetscan/vert_70/targetscan.cgi?mirg=hsa-miR-1245
